# NUCB1-AS1

Organism: Homo sapiens
Source: Enrichr library lncHUB lncRNA Co-Expression
Set type: genes whose expression correlates most with the named gene across public RNA-seq samples
Resource: https://amp.pharm.mssm.edu/lnchub/

Genes (100):
ABCC6, ACAA2, ACADS, ACMSD, ACOT1, ACOT2, ACSL1, ADI1, AP5S1, ARSA, BCKDHA, BCKDK, BHMT2, BTD, C2, CHID1, CLPTM1, CLYBL, CPPED1, CPT2, CRYL1, CTNS, CYB5R3, CYP27A1, DMGDH,
DPYS, DUSP3, ECHDC3, EHHADH, EPHX2, FAH, FMO4, FN3K, GBA1, GHDC, GJB1, GLMP, GLYATL1, GUCD1, HEXA, HEXB, HGD, HMGCL, HPN, HS1BP3, HYAL1, KHK, LDHD, LRPAP1, LRRC3,
MAN2B2, MAP3K11, MIP, MLYCD, MROH8, MSRA, MTARC2, MTHFS, MUL1, NAGA, NAGLU, NR1H2, NR1H4, NUCB1, OPA3, PDIA5, PEPD, PGM1, PHYH, PLOD3, PNPLA3, PSKH1, RAB17, RAB43, RNF123,
SARDH, SDF4, SLC25A20, SLC25A30, SLC25A42, SLC26A1, SLC66A2, SLC9B1, SMPD1, ST20-MTHFS, TEX56P, TMEM120A, TMEM140, TMEM143, TMEM192, TMEM220, TMEM53, TPP1, TSPAN4, TTC38, VKORC1, VPS18, VRK3, WDR81, ZFYVE1
